HOOK3
Homo sapiens, miEAA, NPInter mature

microRNAs (5):
- hsa-miR-204-5p
- hsa-miR-211-5p
- hsa-miR-374c-5p
- hsa-miR-615-3p
- hsa-miR-655-3p
